Organism: Caenorhabditis elegans
Source: WormEnrichr library Anatomic Associations WormBase 2018
Set type: genes associated with an anatomical structure

Genes (37):
unc-5, nphp-4, tub-1, eat-4, dhc-3, C33A12.4, che-13, unc-103, clc-6, che-2, egl-43, mapk-15, ocr-4, efhc-1, daf-7, tbb-4, bbs-5, arl-6, dyla-1, osm-9, osm-5, dyrb-1, arl-13, pdfr-1, trpa-1,
goa-1, sox-3, pcrg-1, nphp-1, npr-2, jbts-14, tba-9, eat-20, atat-2, tyra-3, dylt-2, npr-1

Gene set: OLQDR(WBbt:0004438)
